# myocardial infarct

Organism: Homo sapiens
Source: Harmonizome dataset GAD Gene-Disease Associations
Set type: disease
Association: gene-disease associations curated from genetic association studies
Measurement: genetic association by data aggregation from genome-wide association and other genetic association studies

Xref MGI. (Human Disease Ontology, DOID_5844)

Genes (82):
ROS1 SELP APOE FGG THBD PON1 F13B ABCA1 CETP SERPINE1 THBS1 CYP2C9 MMP3 TH CBS TLR4 OLR1 WARS1 APOC3 PLA2G7 CYP2C8 ITGB3 ABO CCL2 OR13G1
IL4R INSR THBS4 MTHFR FGA NOS3 CCL11 CDKN1B IL6 ADD1 TNFSF4 LPA A2M F13A1 PPARG LRP1 ADRB1 GJA4 SELPLG PLAT LTA4H SELE PECAM1 LRPAP1 PON2
MMP1 ALOX5AP NPR1 CDKN2A F2 ENPP1 APOA4 VDR TNFRSF4 CD14 APOA1 F7 FGB IL4 LGALS2 CCR2 TAS2R50 ITGA2B HTR2A IL10 ITGA2 MEF2A VCAM1 GNB3 ACE
ICAM1 CYP1A2 SLC6A4 PPARA CDKN2B F5 GP1BA
